# ischemic colitis

Organism: Drosophila melanogaster
Source: Alliance of Genome Resources disease annotations
Evidence codes: IEA electronic annotation

A colitis caused_by inadequate blood supply to the colon.

Associated genes (1):
- Spn28Dc (Serpin 28Dc): implicated via orthology, IEA based on SERPINE1 (Hsa)

Identifier: DOID:0060181
Parent terms: is a colitis; is a vascular disease
